PMC9314400-41467 2022 31950 MOESM8 ESM.xlsx-PI16 FB non-DM DEGs-Unnamed 0 DMPK
Homo sapiens, Enrichr library Rummagene kinases

Study: PMC9314400
Set type: gene sets mined from supplementary tables of open-access papers
Resource: https://rummagene.com/

Genes (523):
ACKR3, ACTA2, ACTB, ADAMTS1, ADGRL3, ADH1A, ADH1B, ADH1C, ADM, AHNAK, AHNAK2, AKAP9, AKIRIN1, ALDH1A3, AMD1, ANGPTL7, APOD, APP, ARID5B, ARPC1B, ARRDC3, ASPN, ATF3, ATP2B1, ATP5F1E,
ATP5F1EP2, ATP6V0D1, B3GLCT, BASP1, BBLN, BBX, BCL6, BEX3, BEX4, BGN, BLVRB, BMPER, BRI3, BTG2, BTG3, BZW1, C1QTNF7, CAB39L, CALD1, CAPG, CAVIN1, CAVIN2, CCDC71L, CCDC80, CCL2,
CCN1, CCN2, CCN5, CCNG2, CD248, CD44, CD79B, CD81, CD9, CDKN1A, CEBPB, CEBPD, CES1, CES1P1, CFD, CFH, CHMP1B, CILP, CITED2, CITED4, CKB, CLEC11A, CLIC1, CLTA, CLU,
CMKLR1, CMYA5, CNN1, COL14A1, COL15A1, COL18A1, COL1A1, COL3A1, COL4A2, COL6A3, COMP, COPRS, CPE, CPM, CREB5, CRIP1, CRIP2, CRISPLD2, CRLF1, CSRNP1, CSRP1, CST3, CTHRC1, CTSH, CXCL12,
CXCL14, CXXC5, CYCS, CYP1B1, DDB2, DDIT3, DDIT4, DDX17, DDX21, DDX24, DDX3X, DDX3Y, DDX5, DLX5, DNAJA1, DNAJB1, DNAJB4, DPT, DUSP1, DUSP8, ECRG4, EDIL3, EEF1D, EFEMP1, EGR1,
EGR2, EIF5, ELN, EMP2, EMP3, ENPP1, EPHX1, ERRFI1, EVA1B, EZR, F10, F2R, F3, FAM133A, FAM133B, FAM53C, FAS, FBLN1, FBN1, FGF10, FGF7, FHL2, FILIP1L, FKBP5, FMO2,
FNDC1, FOS, FOSB, FOSL2, FST, FTH1, FTL, FXYD1, FXYD5, FXYD6, FXYD6P3, G0S2, GABARAPL1, GABARAPL3, GADD45A, GADD45B, GADD45G, GALNT15, GAS1, GATD3, GBP1, GBP2, GBP3, GDF10, GJA1,
GLIPR1, GLT8D2, GLUL, GOLGB1, GPX1, GPX3, GPX4, GSTM1, GSTM3, GSTM5, H1-0, H3-3A, H3-5, HAS2, HBA1, HBA2, HBB, HBD, HCFC1R1, HES1, HEXIM1, HLA-DRA, HMCN2, HNRNPA0, HNRNPA2B1,
HOOK1, HS3ST1, HSD11B1, HSPA1B, HSPB6, HSPG2, HTRA1, ID2, ID3, IER2, IER3, IER5L, IFI27, IFI27L1, IFI27L2, IFITM2, IFITM3, IGF1, IGF2, IGFBP2, IGFBP3, IGFBP5, IGFBP7, INTS6, IRF1,
IRF2BP2, IRS2, ITGBL1, ITM2A, JDP2, JMJD1C, JUNB, JUND, KANK2, KCTD12, KLF10, KLF2, KLF4, KLF5, KLF6, KLF9, LAMA2, LEPR, LGALS3, LGALS3BP, LGI4, LMCD1, LMO2, LRP1, LRRC17,
LTBP2, MAFF, MAGED2, MAP1A, MAP9, MARCKSL1, MATN2, MCL1, MDK, MEIS2, MEOX1, MFAP5, MGP, MICOS10-NBL1, MIDEAS, MMP2, MRC2, MT-ATP6, MT-CO1, MT-CO2, MT-CO3, MT-CYB, MT-ND1, MT-ND2, MT-ND3,
MT-ND4, MT-ND4L, MT-ND5, MT1X, MT2A, MYADM, MYH11, MYLK, MYOC, N4BP2L2, NACA, NAMPT, NAV3, NBL1, NBN, NCOA7, NEXN, NFIL3, NFIX, NFKBIA, NFKBIZ, NKTR, NOP53, NOVA1, NPC2,
NPNT, NPR3, NR4A1, NR4A2, NUDT4, OGN, OLFML2A, OLFML2B, OSR2, PALLD, PARM1, PCOLCE2, PDGFRB, PDK4, PDLIM2, PDLIM3, PER1, PER2, PERP, PFDN5, PGF, PGRMC1, PHGDH, PHLDA1, PHLDA3,
PIM1, PLA2G2A, PLEC, PLP2, PLPP3, PLSCR4, PLXDC1, PLXDC2, PNISR, PNRC1, PPDPF, PPL, PPM1L, PPP1CB, PPP1R15A, PPP1R15B, PRNP, PRRX1, PRRX2, PSAP, PTGDS, PTGER3, PTGES, PTGIR, PTGS2,
PTMS, PTN, PTPRS, PXDC1, PYCARD, RAB13, RACK1, RARRES1, RASD1, RBM3, RBM39, RERGL, RGCC, RGS2, RGS5, RHOB, RHOU, RPL10A, RPL11, RPL13, RPL14, RPL15, RPL18, RPL18A, RPL19,
RPL21, RPL26, RPL26L1, RPL27, RPL27A, RPL3, RPL30, RPL32, RPL34, RPL35A, RPL36, RPL36A, RPL36AL, RPL37, RPL39, RPL7A, RPL9, RPLP1, RPRM, RPS11, RPS12, RPS14, RPS15A, RPS16, RPS18,
RPS19, RPS2, RPS21, RPS23, RPS24, RPS27, RPS27A, RPS27L, RPS28, RPS4X, RPS5, RPS6, RPS7, RPS9, RTL8A, RTL8B, RTL8C, S100A10, S100A11, S100A13, S100A4, S100A6, SARAF, SAT1, SAV1,
SBDS, SCN7A, SELENBP1, SELENOP, SERPINE1, SERPINE2, SERPINF1, SERTAD1, SFPQ, SH3BGRL3, SHOX2, SIGIRR, SIX1, SIX2, SLC19A2, SLC2A14, SLC2A3, SLC38A2, SLPI, SMARCA1, SMOC1, SMOC2, SOCS3, SOD2, SOD3,
SON, SOX4, SPARCL1, SPATS2L, SPOCK3, SPRY1, SRD5A2, SRPX, SSR3, STC1, STX12, SULF1, SYNPO2, SYT1, TCEAL7, TCEAL9, TCF4, TFPI, THBS1, THBS4, TIPARP, TLE4, TMEM100, TMEM176A, TMEM176B,
TMSB10, TMSB4X, TNFRSF12A, TNXA, TNXB, TOMM7, TOPORS, TPD52L1, TPM2, TPM4, TRA2B, TRIB1, TRIM47, TSC22D1, TSC22D2, TSC22D3, TSHZ2, TSKU, TSPAN8, TSPO, TSPYL2, TUBA1A, TUBB, TXNIP, TYMP,
UAP1, UBA52, UBALD2, UBC, UBE2B, UGCG, USP53, VAMP2, VCAM1, VCAN, VIM, VLDLR, VMP1, VWF, WEE1, XBP1, YBX1, ZBTB16, ZFAND5, ZFP36, ZFP36L1, ZFP36L2, ZNF503
